shugoshin
Homo sapiens, Harmonizome dataset GeneRIF Biological Term Annotations

Set type: biological term
Association: gene-biological term associations from literature-supported statements describing functions of genes
Measurement: association by literature curation

Genes (7):
- AURKB (aurora kinase B)
- BUB1 (BUB1 mitotic checkpoint serine/threonine kinase)
- CBX5 (chromobox 5)
- INCENP (inner centromere protein)
- PHB2 (prohibitin 2)
- PLK1 (polo like kinase 1)
- SGO1 (shugoshin 1)
